Organism: Mus musculus
Source: Enrichr library MGI Mammalian Phenotype Level 4 2024
Set type: genes associated with a phenotype
Resource: http://www.informatics.jax.org/

Genes (14):
Ahr, Aqp8, Ccnd2, Cga, Csf1, Csf2, Egr1, Ercc2, Gnrhr, Mfsd12, Nr2c2, Nrip1, Pgr, Trp73

Gene list: Abnormal Ovulation MP:0001928
